Glucose/ribitol dehydrogenase
Homo sapiens, Harmonizome dataset InterPro Predicted Protein Domain Annotations

Link: https://www.ebi.ac.uk/interpro/entry/IPR002347
Set type: protein domain
Association: protein-protein domain associations by sequence similarity to domain signatures
Measurement: association by computational motif search

Genes (52):
DHRS2, HSD11B1, HSD17B6, DHRS1, HSD17B3, DHRS3, RDH12, DHRS7B, DECR2, RDH10, DHRS13, DHRS4, WWOX, HSD17B8, PECR, HSD17B10, SPR, RDH16, HSD11B2, DHRSX, SDR16C5, BDH2, RDH11, HPGD, HSDL1,
HSD17B14, CBR1, SDR9C7, DHRS7, HSD17B13, KDSR, HSDL2, RDH8, RDH5, HSD17B4, HSD17B1, DHRS12, DHRS11, HSD11B1L, HSD17B11, RDH13, HSD17B2, DHRS7C, DCXR, DECR1, DHRS9, CBR4, BDH1, HSD17B12, RDH14,
HSD17B7, CBR3
